Gene list: stage, non-small cell lung cancer
Species: Homo sapiens
Database: Enrichr library DisGeNET
Set type: genes associated with a disease
Resource: https://www.disgenet.org

Genes (65):
- ABCC2 (ATP binding cassette subfamily C member 2)
- AJAP1 (adherens junctions associated protein 1)
- AKT1 (AKT serine/threonine kinase 1)
- ALDH1A1 (aldehyde dehydrogenase 1 family member A1)
- ALK (ALK receptor tyrosine kinase)
- BIRC5 (baculoviral IAP repeat containing 5)
- CCND1 (cyclin D1)
- CD14 (CD14 molecule)
- CD33 (CD33 molecule)
- CDK2 (cyclin dependent kinase 2)
- CDKN2A (cyclin dependent kinase inhibitor 2A)
- CDKN2B (cyclin dependent kinase inhibitor 2B)
- CDO1 (cysteine dioxygenase type 1)
- CHKA (choline kinase alpha)
- CHRNA3 (cholinergic receptor nicotinic alpha 3 subunit)
- COL4A3 (collagen type IV alpha 3 chain)
- CRTAP (cartilage associated protein)
- CSF2 (colony stimulating factor 2)
- CUX1 (cut like homeobox 1)
- CXCL5 (C-X-C motif chemokine ligand 5)
- CYTIP (cytohesin 1 interacting protein)
- EGFR (epidermal growth factor receptor)
- EIF3E (eukaryotic translation initiation factor 3 subunit E)
- EPHB6 (EPH receptor B6)
- ERBB2 (erb-b2 receptor tyrosine kinase 2)
- ERCC1 (ERCC excision repair 1, endonuclease non-catalytic subunit)
- FAS (Fas cell surface death receptor)
- FASLG (Fas ligand)
- FGFR1 (fibroblast growth factor receptor 1)
- FUT4 (fucosyltransferase 4)
- GTF2B (general transcription factor IIB)
- HOXA9 (homeobox A9)
- INTS6 (integrator complex subunit 6)
- ITGAM (integrin subunit alpha M)
- KRAS (KRas proto-oncogene, GTPase)
- KRT81 (keratin 81)
- MALAT1 (metastasis associated lung adenocarcinoma transcript 1)
- MAP3K8 (mitogen-activated protein kinase kinase kinase 8)
- MDM2 (MDM2 proto-oncogene)
- MICA (MHC class I polypeptide-related sequence A)
- MIR141 (microRNA 141)
- MIR200C (microRNA 200c)
- MIR20A (microRNA 20a)
- MIR221 (microRNA 221)
- MIR34B (microRNA 34b)
- MIR374A (microRNA 374a)
- MIR499A (microRNA 499a)
- MIR574 (microRNA 574)
- MYC (MYC proto-oncogene, bHLH transcription factor)
- PC (pyruvate carboxylase)
- PCNA (proliferating cell nuclear antigen)
- PITX2 (paired like homeodomain 2)
- PTGDR (prostaglandin D2 receptor)
- RACK1 (receptor for activated C kinase 1)
- RRM1 (ribonucleotide reductase catalytic subunit M1)
- S100A1 (S100 calcium binding protein A1)
- S100A2 (S100 calcium binding protein A2)
- S100B (S100 calcium binding protein B)
- SFTPA1 (surfactant protein A1)
- SFTPA2 (surfactant protein A2)
- TP53 (tumor protein p53)
- TRIM28 (tripartite motif containing 28)
- VDAC1 (voltage dependent anion channel 1)
- VDR (vitamin D receptor)
- VEGFA (vascular endothelial growth factor A)
